Organism: Rattus norvegicus
Source: Gene Ontology annotations
Aspect: molecular function
Evidence codes: IBA biological aspect of ancestor

Genes annotated directly (1):
- Rag1 (recombination activating 1): contributes to, IBA

GO term: double-stranded DNA endonuclease activity
Catalysis of the hydrolysis of ester linkages within a double-stranded DNA molecule by creating internal breaks.
Identifier: GO:1990238
Synonyms: double-stranded DNA endodeoxyribonuclease activity
Parent terms: is a DNA endonuclease activity; is a hydrolase activity, acting on ester bonds
